PMC5884424-NIHMS74384-supplement-Supplementary Table 7.Xlsx-Deg LMPP Vs HSC up-Unnamed 0
Homo sapiens, Enrichr library Rummagene signatures

Study: PMC5884424
Set type: gene sets mined from supplementary tables of open-access papers
Resource: https://rummagene.com/

Labelled up (66):
- ACY3 (aminoacylase 3)
- ADA (adenosine deaminase)
- ADGRG5 (adhesion G protein-coupled receptor G5)
- ADTRP (androgen dependent TFPI regulating protein)
- ANXA1 (annexin A1)
- B3GAT2 (beta-1,3-glucuronyltransferase 2)
- BAALC (BAALC binder of MAP3K1 and KLF4)
- CCR9 (C-C motif chemokine receptor 9)
- CD34 (CD34 molecule)
- CD99 (CD99 molecule (Xg blood group))
- CDK6 (cyclin dependent kinase 6)
- CLNK (cytokine dependent hematopoietic cell linker)
- CNTNAP2 (contactin associated protein 2)
- CRAT (carnitine O-acetyltransferase)
- CYFIP2 (cytoplasmic FMR1 interacting protein 2)
- DUSP10 (dual specificity phosphatase 10)
- FBXL20 (F-box and leucine rich repeat protein 20)
- GATAD2A (GATA zinc finger domain containing 2A)
- GINS2 (GINS complex subunit 2)
- GRB2 (growth factor receptor bound protein 2)
- HAUS6 (HAUS augmin like complex subunit 6)
- HCST (hematopoietic cell signal transducer)
- HPGDS (hematopoietic prostaglandin D synthase)
- IL2RG (interleukin 2 receptor subunit gamma)
- ITGAL (integrin subunit alpha L)
- KCTD9 (potassium channel tetramerization domain containing 9)
- LAT2 (linker for activation of T cells family member 2)
- LDLRAD4 (low density lipoprotein receptor class A domain containing 4)
- LSAMP (limbic system associated membrane protein)
- LSP1 (lymphocyte specific protein 1)
- LTB4R (leukotriene B4 receptor)
- MSR1 (macrophage scavenger receptor 1)
- MZB1 (marginal zone B and B1 cell specific protein)
- NIN (ninein)
- NKG7 (natural killer cell granule protein 7)
- NOTCH3 (notch receptor 3)
- NPL (N-acetylneuraminate pyruvate lyase)
- PACSIN1 (protein kinase C and casein kinase substrate in neurons 1)
- PAG1 (phosphoprotein membrane anchor with glycosphingolipid microdomains 1)
- PAK1 (p21 (RAC1) activated kinase 1)
- PIM2 (Pim-2 proto-oncogene, serine/threonine kinase)
- RAB11FIP4 (RAB11 family interacting protein 4)
- RXFP1 (relaxin family peptide receptor 1)
- SATB1 (SATB homeobox 1)
- SCN3A (sodium voltage-gated channel alpha subunit 3)
- SEC61A2 (SEC61 translocon subunit alpha 2)
- SKP2 (S-phase kinase associated protein 2)
- SLC2A5 (solute carrier family 2 member 5)
- SLC43A3 (solute carrier family 43 member 3)
- SPAG5 (sperm associated antigen 5)
- SPNS3 (SPNS lysolipid transporter 3, sphingosine-1-phosphate (putative))
- SSH2 (slingshot protein phosphatase 2)
- SYK (spleen associated tyrosine kinase)
- TASL (TLR adaptor interacting with endolysosomal SLC15A4)
- TCF19 (transcription factor 19)
- TOX2 (TOX high mobility group box family member 2)
- TRAK1 (trafficking kinesin protein 1)
- TRAT1 (T cell receptor associated transmembrane adaptor 1)
- TRIB2 (tribbles pseudokinase 2)
- TRPM2 (transient receptor potential cation channel subfamily M member 2)
- TSC22D1 (TSC22 domain family member 1)
- TYROBP (transmembrane immune signaling adaptor TYROBP)
- UHRF1 (ubiquitin like with PHD and ring finger domains 1)
- WHAMM (WASP homolog associated with actin, golgi membranes and microtubules)
- ZNF367 (zinc finger protein 367)
- ZWINT (ZW10 interacting kinetochore protein)
